TUSC3
Homo sapiens, miEAA, NPInter mature

microRNAs (26):
- hsa-miR-1229-3p
- hsa-miR-1237-3p
- hsa-miR-1248
- hsa-miR-1284
- hsa-miR-25-3p
- hsa-miR-320a-3p
- hsa-miR-320b
- hsa-miR-320c
- hsa-miR-320d
- hsa-miR-371a-3p
- hsa-miR-373-3p
- hsa-miR-375-3p
- hsa-miR-382-3p
- hsa-miR-4326
- hsa-miR-4429
- hsa-miR-513c-5p
- hsa-miR-514b-3p
- hsa-miR-548u
- hsa-miR-607
- hsa-miR-616-3p
- hsa-miR-622
- hsa-miR-641
- hsa-miR-643
- hsa-miR-873-3p
- hsa-miR-888-3p
- hsa-miR-942-5p
